# Layer 6 Glutamatergic Neuron, Corticothalamic-Projecting CL0000679

Organism: Homo sapiens
Source: Enrichr library Azimuth Cell Types 2021
Set type: marker genes of a cell type
Resource: https://azimuth.hubmapconsortium.org/

Genes (10):
SORCS1 MEIS2 SEMA3E EGFEM1P TOX ADAMTSL1 KIAA1217 HS3ST4 SEMA5A TRPM3
